ribonucleoside monophosphate biosynthetic process
Candida dubliniensis CD36, Gene Ontology annotations

The chemical reactions and pathways resulting in the formation of a ribonucleoside monophosphate, a compound consisting of a nucleobase linked to a ribose sugar esterified with phosphate on the sugar.

Identifier: GO:0009156
Synonyms: ribonucleoside monophosphate anabolism; ribonucleoside monophosphate biosynthesis; ribonucleoside monophosphate formation; ribonucleoside monophosphate synthesis
Parent terms: is a nucleoside monophosphate biosynthetic process
Child terms with annotated genes: purine ribonucleoside monophosphate biosynthetic process (9); pyrimidine ribonucleoside monophosphate biosynthetic process (2)
Aspect: biological process
Evidence codes: IEA electronic annotation

Genes annotated directly: acts upstream of or within, IEA (4):
CD36_41710, CD36_50290, PRS1, PRS5

Further genes annotated to more specific terms (11):
CD36_18110, AAH1, ADE13, URA3, ADE17, ADE2, ADE12, ADE5,7, APT1, ADE6, URA1
